microRNA set: spermatogenesis (GO:0007283)
Species: Rattus norvegicus
Database: miEAA, GO Annotations indirect mature

microRNAs (26):
rno-miR-181a-5p, rno-miR-30a-5p, rno-miR-34a-3p, rno-miR-221-3p, rno-miR-101a-3p, rno-let-7d-3p, rno-miR-24-3p, rno-miR-138-5p, rno-miR-222-3p, rno-miR-21-3p, rno-miR-146a-5p, rno-miR-98-5p, rno-miR-34a-5p, rno-miR-200a-3p, rno-miR-30c-5p, rno-miR-30b-5p, rno-miR-106b-5p, rno-miR-29a-3p, rno-miR-93-5p, rno-miR-140-5p, rno-miR-433-3p, rno-miR-127-3p, rno-miR-9a-5p, rno-miR-16-5p, rno-miR-193b-3p,
rno-miR-1-3p
